nuclear transcription factor complex (GO:0044798)
Caenorhabditis elegans, WormEnrichr library GO Cellular Component AutoRIF

Set type: genes linked to the term through PubMed papers that mention both

Genes (160):
egl-43 mdh-1 hsp-16.2 unc-4 ubc-20 ins-1 ist-1 nhr-49 rpn-7 daf-2 cya-2 drh-3 lin-14 skp-1 dsh-2 meg-1 rpt-6 cdk-1 akt-1 dmd-3 mes-6 ins-17 aak-2 ubc-18 ego-1
cep-1 nhr-62 nhr-8 oma-1 mml-1 nhr-80 daf-10 tcer-1 pha-4 wrm-1 rpn-6.1 swsn-7 fum-1 cdc-42 icl-1 tbx-2 elt-6 lin-56 nmy-1 apr-1 ceh-23 daf-8 blmp-1 mep-1 mab-3
pph-5 egl-15 mes-4 T12G3.6 sys-1 jmjc-1 sdha-2 ahr-1 nmy-2 mev-1 php-3 egl-5 unc-37 mxl-2 mes-3 ceh-6 sox-2 lin-28 jun-1 spn-4 daf-12 mog-3 daf-3 nhr-25 tiar-2
lin-8 rsa-2 jmjd-3.1 nfyc-1 crh-1 crtc-1 eor-1 ins-4 daf-18 egl-27 F48E8.3 fos-1 oma-2 chn-1 skn-1 mdl-1 nhr-64 nob-1 eat-2 hbl-1 egl-19 rpn-10 drl-1 elt-3 rpn-9
snpc-4 hlh-30 nfyb-1 lars-1 ins-7 sir-2.1 daf-16 elt-1 ins-18 K07C5.2 ceh-18 sem-4 isp-1 daf-5 ubc-22 set-1 egl-18 pbs-6 ogt-1 dpy-22 lin-15A mom-4 mes-2 wdr-5.1 arl-1
egl-1 lit-1 nfya-1 ins-6 eya-1 fem-3 ceh-34 par-5 lin-12 lin-3 myrf-1 pbs-3 cki-1 gld-2 mdt-28 lin-41 rbbp-5 hif-1 myrf-2 mab-9 lig-4 skr-5 daf-14 frk-1 nhr-27
dpy-21 daf-28 prde-1 nhr-67 eor-2 hsf-1 mig-5 mdt-15 rme-8 sbp-1
